Organism: Homo sapiens
Source: Harmonizome dataset Klijn et al., Nat. Biotechnol., 2015 Cell Line Gene Expression Profiles
Set type: cell line
Association: gene-cell line associations by differential expression of gene across cell lines
Measurement: gene expression by RNA-seq

High expression (896):
MDM2 LOC374443 DYRK4 TIGAR FERRY3 FBXL14 SLC35E3 AKAP3 COPZ1 RAD51AP1 E2F7 RILPL2 KMT5A CLEC2D SNRNP35 SMG9 SUN2 CYB561D1 YJEFN3 IQCN COPS7A MON1B KLHL26 SNX21 CDADC1
TMEM158 DBF4B MIR4746 TTC23 LTBP1 NOL12 RPL13P5 TAF1C CDCA3 MBTPS1 AGAP2-AS1 MIR4321 SBNO1 TMC7 NRP1 C1orf174 GTF2F2 XRCC1 PKD2 RER1 RPLP0P2 CRCP CLCC1 HPCAL1 THAP10
PCDHB10 FOXJ2 AMH ACOT8 KXD1 CENPN CUL2 RASGRF2 HTR7P1 OS9 CCNB3 TUBG2 NDUFA9 TIMP1 LOC100293704 EHD4 PCDHGA8 BST1 AHCYL1 ZNF25 PSMC3IP NDOR1 UPF1 TRIOBP SLC9A6
SMG1 CDKN2D RAB27B ANTXR2 L3MBTL1 BMERB1 RPS15 NBPF11 ZSWIM1 DSTNP2 NFKBIB PCDHGB2 NOTCH2NLA CHST5 SLC9A8 LOC646999 ZHX3 FBF1 KCTD7 ZFP91-CNTF METTL22 CCHCR1 CCNA2 NDE1 ZNF112
GNAI3 MIR1178 WDFY2 NCAPD2 CFAP53 DDX12P CHIC2 CENPP TMEM184B CIP2A CC2D2A LRFN3 NFIC ECE1 CENPK NOTCH2 DMC1 FLJ37201 ATP2B1 RNF24 CREBL2 KPNA3 ADORA2B RAB31 PCDHGC3
MIR3176 TPST1 ADAMTS6 CDK4 PCDHGC5 CMTM1 GNB3 IFT27 PCDHGA1 TPBG PCDHGA5 CDC42EP2 ETFBKMT ZBTB20 ATN1 TSPAN9 CTDSP2 PORCN MED21 PCDHGC4 PCDHGB3 HSPA12B SLC20A1 TMEM231 RASD2
PCDHGA3 PCDHGA4 PCDHGA6 PCDHGA2 GABPB2 ADAT1 LOC100288637 PCDHGB1 PCDHGA9 CBX6 PHTF1 LINC01560 FBXL5 H2AX PCDHGB6 GNA12 PCDHGA7 NDUFAF5 AZIN2 RANBP3 PCDHGB4 MIR23AHG PCDHGA10 LINC02878 BRCA1
TUBB4B CAPRIN2 IL20RB IFFO1 DGKH PCDHGA12 PLAUR MN1 GPSM2 TBC1D8 SAP30L SNORD139 KIF18B LOC100507283 TAB1 SPATA33 PCDHGB7 PSRC1 CIT ZNF45 DTX3 PI4KB PCDHGB5 USP5 TMEM131
PCDHGA11 RECQL C20orf204 EEF1AKMT3 SYCE1L ZBED11 FBN1 CCDC15 CARD19 ABLIM3 WBP4 GADD45B CBX7 ZFP91 CYP1B1 LOC257396 COLGALT1 TTC28-AS1 FZR1 ETV1 SLC22A4 ELMOD3 NCOA5 KLHL42 RPS19BP1
TMEM237 CSF1 CIZ1 ERC1 LOC100286925 ARL13A LOC100128653 MEF2A LRRC23 SCFD2 PCDHB9 LOC728024 FTSJ1 SRGAP2B FKBP15 SHKBP1 AMPD2 SMIM29 LRRC28 MVP STRIP1 MIR4315-2 LOC100505564 PACRGL JOSD1
CLHC1 AXL SF3B4 SPTBN5 RBFOX2 ANKS3 BOLA2B ZNF41 ATP10D JMJD7-PLA2G4B NACC1 PDP1 PER3 LGALS1 DUSP18 SNPH CKAP2L GTSE1-DT CYB5R5 C18orf54 HHAT CACTIN-AS1 ALG10 LINC00235 LOC100506596
SV2A FZD1 RPTOR SURF4 PCDHB14 DCLRE1B TSC22D1 PLA2G4B DUBR CLMP ZNF561-AS1 LRIG2 NUBP1 FRMD6-AS1 ZNF514 MOSMO METTL1 TNRC6B MYLK2 PSMA5 CFDP1 SYNJ2 PPP3CA UBE2C ARHGAP21
FOXM1 ATP2B1-AS1 SH2B3 ARAF TAOK2 TRMT2B GGN LRRK1 ZNF234 UBE2E3 SLAIN2 PIP4P2 PIP5K1C LOC100130157 FRYL HUS1 TSSK6 STARD13 LOC100506023 CNIH3 CEBPB AKAP11 PRKCSH CLOCK KATNBL1
PDGFB PRH1-PRR4 PANK4 LOC100128361 CPT1B MAU2 ZNF404 BLTP1 APOL3 PRNP LMNB2 DCP1B KNL1 JMJD7 DPP9-AS1 RBPJ NUDT1 EIF2AK4 SMOX IFT46 BLOC1S3 IL17RA MYH11 MIR4691 SUGP2
NFIX ALX3 NBPF12 ZNFX1 GEM SEPTIN7P2 ILF3-DT RASSF8 ANGPTL4 SSNA1 ZNF714 HNRNPUL1 KLHL36 LOC100129361 INPP5E CKMT2 TSSK2 SFXN3 ZNF230 EIF3C APC TAS2R14 ERAP2 TMEM248 ENDOV
AGAP2 MRPL51 GPAT3 ZNF37A EFHC1 CEP63 ST7L ANPEP IPO5P1 MARCHF9 TSC22D1-AS1 LINC00667 NPFF CHAF1A TICAM2 COPE TCF19 PIGT ADGRA3 MCFD2 SLC35E4 RASSF1 PIN4P1 TEPSIN WDFY3
LTB4R ICMT BACE1-AS M6PR CRYBB2P1 MSANTD2 THRA SLC30A1 KATNAL1 PRKCA ZMIZ1 UACA PIF1 LRRC49 CACTIN IL6ST SLC25A30 GAPDH MAN1A2 PTPDC1 CNEP1R1 PHEX INTS1 TPST2 CCDC175
LOC642846 DPP9 NCAPH VEGFA MIR877 BORA LOC100506486 MIR4741 XYLT2 ZNF225 ARHGEF28 NBPF8 BUB1B BACE1 ERGIC2 SOCS5 JUN THSD4 BIRC5 SLC4A8 MAP3K10 LTB4R2 VEZF1 BICD2 LOC153684
ZNF384 C2CD2 SLC9A5 STX1A RGS3 CENPE MAP3K3 GLT8D2 ANKRD52 WASHC1 STEAP3 CLPTM1 MCL1 TEF EXTL2 ARHGAP11B STK4-DT SLC25A24 CAPN15 ASCC2 WDR62 BORCS5 ARHGAP11A LINC00999 PIK3R2
SLC36A1 ANKRD11 YJU2B ZNF271P TECR NGEF ABL1 ELK1 VANGL1 MAP4K4 TAS2R19 ASB7 CDK16 AHNAK2 LOC100130172 SCML1 PPP1R37 C1orf220 AP4B1-AS1 IFT57 PCNX2 GDAP2 GFPT2 PYROXD1 SFI1
TP53TG5 SLC37A2 STAG1 SPRED3 PLCB4 PPM1F VCAN ARHGEF25 AP4B1 LEMD2 TNRC6A DIP2A QRICH2 TSPAN5 ABCA15P ANKRD54 LRRC74BNL HP1BP3 CWC27 ZNF248 EXOSC9 TMEM240 IPO8 MIR658 DNTTIP1
PCYOX1L APBB2 TEP1 DZIP1L TCF7 FLCN GPR176 LOC730101 AGAP11 MKI67 BOD1L1 CHSY1 CACNA1A LOC100505620 TXNRD2 CDKN3 AQP6 MIDN DPYD FLJ21408 TSFM LOC100507424 SLC71A2 FLJ42351 TNFRSF1A
AP1M1 GNAT2 CATSPERQ CIART AMMECR1 UFD1 TMED7-TICAM2 PRR11 CEP78 GLIPR1L1 LRP1 PLEKHM1P1 EEF2K ODAD3 DPF1 LOC100289230 CHLSN CIBAR1 NAV3 CENPB MAMSTR TTYH3 VAMP1 SLC25A34 FBXL3
ZFAND2A NBPF14 UBE2V1 MIR637 SEMA6B HSDL1 KCNIP4 SPOCK1 SLC30A7 KLF12 LOC100130548 DIAPH3 GPR135 PRR7 ROBO3 CYP2S1 RGMB ITPR3 PRPF38B WHAMMP1 APOLD1 DNASE1L2 WFDC3 ZNF221 HECW2
RPS6KA4 TLN2 ERV3-1 DDX11 SGTA PTPRE SEC22B BICD1 LURAP1L KANK2 TMX4 ELK3 AOX1 ANKRD23 PPP1R3F LINC00630 KIFC1 ZNF833P MYO9B UHRF1 DPYSL3 SUN1 PRPF40B YKT6 PGS1
LINC00265 SDCBP2-AS1 SPC24 LARP6 ADH5 LOC100129534 ZNF205 MOCS2 STX10 RIN2 TRERF1 PEDS1-UBE2V1 CHKB-CPT1B SMC5-DT MEF2B SLC23A2 DNMBP-AS1 NR1D1 DHX16 MORN1 NBPF10 PARP11 HSBP1 TMEM44 CHST6
ITGB5 UCN SBNO2 AAK1 RAB11B HMGXB4 MAP3K20 KLF4 NBPF15 SNORA84 CENPA KLRA1P LYG2 SNTB2 LOC100129216 KRI1 UBXN6 ZSCAN20 ANAPC2 SMAD5-AS1 DYNC2I2 SNX8 FNDC3A MRTFA KARS1
ZNF675 RAD23A FLJ32255 NRM TTBK2 FAM120A STC2 CEP250 IQCE CENPO C1R CDK11B MMP14 INCENP PNLDC1 XRCC4 PREX1 TREX2 GET3 PLEC FAM227A BMP2K RCBTB1 LOC100506459 CPT1C
POLR1HASP SCARNA12 LTBP4 C1orf159 LIN54 MLLT1 TMEM65 BTBD2 MIR4743 SPATA25 ITGA5 RNF157 UCK1 CSNK1E C22orf46P LOC100128105 DOT1L EID2B FAM13B MAP3K7CL CLN5 SERPINE2 CBY1 LOC100130705 NIM1K
ZNF117 NPTXR RPGR MAST4 CREM LOC100506870 TLR6 HIPK1 ARHGAP24 CCNY FICD ZNF519 HEG1 LOC100128908 CATSPER3 CSDE1 SKP1P2 RAB23 TMEM167B LOC100506472 LOC100652925 H2AZ2 GINS1 DDX39A PLK1
PPFIBP1 DCBLD2 HYCC1 SAPCD1 MIR4690 ARHGAP27P1 DGCR8 PPP1R15A TRDMT1 EEIG2 ZNF484 GOLT1B YY2 PABIR2 PARD3 MIR3651 MORN4 IPPK PHC1 ZSCAN26 DHX29 EVI5L PURB DOCK4 ACOX2
TTF2 GPX8 CENPS-CORT NUDT7 FTCDNL1 HOMER3 MAFK MATCAP1 TXNDC15 ZDHHC7 NAA16 LOC100287329 MSH5-SAPCD1 GGA1 UCP3 KCTD17 MCTP1 RP9P GALNT10 CCDC85B THBS4 NFATC2IP VARS2 PRRT1 POLQ
MCM8 MYH16 CCDC124 JOSD2 R3HCC1L CCDC7 ITGA2 RRBP1 LOC100130219 CPM APOL2 ASAP1 PURA TMEM91 FRMD5 MIR3936HG GPR19 FAM186B SMG1P5 TPT1-AS1 MIR762 LINC01000 MIR4517 DGCR11 HIRIP3
BORCS8-MEF2B AOC2 CCDC91 CDCA5 ITGB1 CCDC88A MYLK-AS1 RNF224 DNMBP ZNF177 CDK17 NKX3-1 GNL1 LOC100505716 LOC644762 LMAN2L BRD3OS TNPO2 BCL2L2 MIER2 SYNM MCM5 FAM120C CCDC14 RHNO1
SIPA1L2 PI4KA ASPHD2 CLTCL1 GNB1L CDC25B PSD3 RING1 PSMG3 XTBD1 MYLK ARL15 FNIP1 RHBDD3 PCIF1 PLPPR2 RAB28 SOCS1 MAD1L1 HMGA1 USP27X-DT FRMD4A YWHAQ ECM1 LPIN2
CORT NMT2 LOC100507002 ABHD17A KIF3B CCNF DDX17 MSH5 TSSK4 P3H3 CCNH FAM111A TULP3 NUP85 PRRT2 MIR4737 MRI1 CAPS2 ANKMY2 ZKSCAN8P1 RNASEH2A

Low expression (685):
TLCD4-RWDD3, RWDD3, TMEM192, MIGA1, ASB13, BEND3, ZDHHC4, NAA35, PNKD, MRS2, IQSEC1, DNPH1, NSUN5, SMG8, TGIF2, TMEM191A, RAVER2, NEK3, FDFT1, GRPEL2, PAWR, EPB41L5, ALDH5A1, ATP5MF, ROCK1,
SAMD10, LUC7L2, SLC35F2, GPLD1, SLC25A20, RNASET2, SLC25A23, ATP5ME, RNASEK-C17orf49, SLC67A2, ADAMTSL5, CMTM8, ISCA1, CCDC85C, E2F5, FAM241B, POGK, DLAT, SDHD, TPD52, UBE2Q1, TFB2M, RPRD1B, CLNS1A, CUL1,
LOC100506411, DRC4, CERS6, MED17, DRG2, COPS2, PEX6, NCK2, UFC1, ARHGAP42, RPAIN, ZBTB10, NBPF3, UBE2F, NARS2, SNX10, TMEM135, ZC3HAV1L, ITM2C, ANO7, TMEM182, LOC100129148, GALT, ATP5MF-PTCD1, GCC2,
IVNS1ABP, PICALM, CCT3, PRCC, BBS5, LLGL2, FAM151A, ZP3, STOX1, SLC2A4, LYN, STX6, ZNF3, FGFR3, PGD, SH3BP2, DENND1B, STK25, RHBDF2, DHCR7, MT-TP, EXOC2, EPOP, FKBP4, RUSC1-AS1,
MYL5, MIS18BP1, RIOK1, MAP3K9, FBXO41, SWAP70, UBE2F-SCLY, AASDHPPT, FKBP5, CFAP221, IDI1, PAOX, RHOU, CIMIP7, URAHP, PRXL2A, HEBP2, GJD3, PEX19, PRELID3B, MCPH1, LAMTOR2, PPCS, FDPS, EML4,
DPM3, SEPTIN2, RAB11FIP1, DDX59, CELSR2, SLC39A4, RNASEK, CTC1, ENDOD1, ADCY6, SRC, NDUFA10, RALGAPB, FHIT, FLAD1, WWC1, EMILIN3, LRFN1, GIGYF2, CHCHD10, COG5, AP4M1, SDHC, EML2-AS1, KIF21B,
ING5, TMEM41B, PNCK, TNFSF12-TNFSF13, MGC72080, C22orf15, TMEM121, LMBR1, LYPLA1, TMEM198, PROSER2-AS1, SNAPIN, PROSER2, IFT38, CCDC88C, STOML2, TMEM151A, FAAHP1, TIMM8B, LRRC56, SYDE2, UCHL5, SSC4D, CUL5, MTFP1,
HMGA1P4, DPM2, UBQLN4, ASPNAT, LOC389906, PPP1R7, PMF1, ZNF398, PRR5-ARHGAP8, CXCL16, POLR2H, TRIM24, MAP3K21, CAPRIN1, LRPPRC, NIPAL2, SELENOF, HSD17B12, PMPCB, SLC33A2, SLC43A2, LTAP1, BKGD, PPP6C, MSMO1,
ALOX12B, KLHL23, PCCB, SLC25A6, IGSF8, C11orf58, TAF1D, WDR38, ALDH7A1, CDKN1C, TP73, PMF1-BGLAP, MRPS18A, ABHD14B, SFXN2, ODF2L, BCAM, RABGGTB, NDUFAF3, TIMM17A, LAMP3, BMP6, SLC50A1, PTPMT1, NAXE,
BRSK2, MTERF4, HDHD3, DCUN1D5, MIR4647, OTX1, TMEM123, KCTD20, FPGS, PHOSPHO2-KLHL23, UQCR10, MIF, DLL4, PIK3AP1, ZSCAN21, ATP6V1H, RANBP9, LARP1B, MRPL2, CEP295, DNAJB6, ARHGEF9, PHKA1, ZNF672, DLD,
KCNMB4, DDX10, FAXC, ACSS1, AGBL2, YY1AP1, MED11, TMEM69, OBSCN, SH2D2A, MT-TE, SCARB1, BCL7A, KRTCAP2, BACC1, F11R, ZCCHC7, ACADM, GFOD3P, C1QL3, MIR497HG, KCNH2, LPIN3, SMARCC1, RAB4A,
KLHL41, MTX1, PIGC, SLC29A2, TERT, COPS9, ULK2, TIRAP, GPD1L, OAT, E2F3, MMAB, SIGMAR1, STAT6, XPO5, AHCYL2, PMS2P1, EED, SSBP1, CHD7, PTPN13, ZMYM5, NPEPL1, CNST, MIF-AS1,
HIPK3, CIB2, GTF2B, PRKAR1B, PUS7, TNFSF12, USP38, BDH1, FIS1, MOAP1, TTI1, POLR1C, ADIPOR1, CKS1B, NOP14-AS1, TOMM5, RAB40B, GFM1, ODR4, KDM1B, NUDT14, CHMP5, GSTK1, HSP90AB3P, ZNF362,
PTCD1, AK4, SMARCA5, C10orf95-AS1, ALG8, PYGO2, NUB1, RHOV, NDUFS3, FCGRT, ATG4B, ATP5MJ, YTHDF3, MDS2, GAREM2, IDI2-AS1, RENBP, ACHE, TTC9, ABT1, NDUFC2-KCTD14, ZKSCAN1, CHRD, CNOT10, CHORDC1,
CENPBD1P, RCOR1, GRAMD4, CORO2A, CAPZA2, GGACT, TOR1AIP2, TRMT10B, DAB2IP, SPHAR, MRPS14, CSPG5, RAB5A, GHDC, YDJC, PANX2, TIPRL, WNT10B, PGAP2, RBM18, MARCKSL1, NDUFS2, ZNF704, THAP4, RNPEPL1,
BET1L, CCDC120, M1AP, BAIAP3, ZNF16, MPI, FDX1, DSG2, ESPN, TRIT1, NOTUM, PDHX, NMD3, RAB9A, CDC5L, PDZD4, GOLGA7, CPE, ALDH1B1, ZNF394, ZNF777, TMEM256-PLSCR3, ACTR3C, DHTKD1, CDC73,
LGALSL, ATRX, ORC5, UCK2, LOC100288778, TIMM10B, DLGAP3, C10orf95, HAX1, LINC00987, SPIRE2, AGO4, UQCRH, SNUPN, STX18, NIT1, TBC1D14, RABGAP1L, BOLA3, MYH10, OSBPL2, SRCIN1, CTR9, USP43, RREB1,
SPTLC2, BIRC2, JMJD8, LOC100129931, DNTTIP2, SPTBN2, SPATA6L, SLC35D2, PEX7, TES, MYBPC3, CCNJL, OSBPL9, LY6E, IFT54, SCD, DUSP28, METTL13, SRSF8, ATP2A3, SSR2, AGTPBP1, NUP210, ZNF425, TNK1,
JAGN1, RPL32, KCNK6, MIR632, FUCA1, ATP6V1G1, GTPBP4, TMCO1, DEDD, OFD1, METTL18, MRPL44, API5, YIPF3, TMEM68, ZNF532, ITPK1, NDUFA1, CWC15, LOC100130093, CEP57, CDIP1, LOC100508408, ECHS1, ARL8B,
LARGE2, EPHA10, RAB11FIP4, H19, C1QTNF9B, HSP90AB1, MYBPC2, KBTBD3, FNBP1L, PCYT2, HIGD1A, PLXND1, CAND2, MPZL3, MOB3B, DMTN, ZNF786, SYCP2, ARPIN, RAB36, USP28, CBLL1, SPIN1, JTB, GNAI1,
LRRC8D, ADCK1, STX17-AS1, TSPAN15, GLO1, ZNF600, TNFSF13, PTP4A3, PP2D1, LRRC61, HCCS, IGSF3, COBLL1, KLHL12, TPM3, TADA1, AGK, ZNF395, RAP1GAP, CTSZ, CACHD1, MBP, INTS3, RHPN2, ARAP2,
PRPS2, TMEM14C, BSX, N4BP3, MIR3658, POT1, ERICH1, JMJD4, DARS2, PDAP1, RPS12, STRBP, RC3H2, ADAR, CUX1, RPP25L, SEMA3F, NUDT5, TMEM126B, TRAF4, DHX35, SH3BP5L, FGFR4, SNHG17, TMEM216,
ARHGEF26, ZW10, MRPL33, ADGRG6, HES6, EGLN3, TOPORS, MRPS33, TAF10, SPCS1, TBC1D22B, AGPAT5, RGS14, SOX4, KREMEN2, GTPBP6, PODXL2, SLC12A7, ISG20L2, FMC1, CD81, AMBRA1, MOCOS, LDLRAD2, TSG101,
HSPA6, ARL14EP, TADA2B, WRNIP1, TSNAX, PDIA5, SCYL3, BLOC1S5-TXNDC5, PPFIA3, GDI2, IRF5, TCTA, LRRC75B, BLOC1S4, NDUFC2, WDR48, IPO5, IDH2, CHDH, CHST15, ALKBH2, SLC4A3, ZNF512B, ETNK2, SCO1,
MYB, CAND1, COL9A3, ZNF408, CPLX1, BRK1, FAM169A, CDH23, ARFGAP2, MTMR9, ELAPOR2, ME1, TXNDC5, LOXL3, RABGAP1, ADSS2, PKP2, SREBF1, PATJ, NIPAL1, ZSCAN25, BCR, MYSM1, SLC35B2, STAP2,
SLC49A3, TMEM150A, NDUFAF4, RO60, CCDC51, ELOVL7, COX7A2L, CNOT4, RBP5, COA8, CCDC167, TRIM4, OSBPL10, RPL27A, PCAT6, MIR3917, NKAPD1, IFNGR1, TNKS, NMRAL1, ALDH9A1, RINT1, ING1, TUT7, MYO7A,
RAB30-DT, TLCD4, ZNF746, ILF2, GAB2, HDAC11, EAF1, SACK1H, TOP2B, PTK7, SPNS2, ALDH4A1, BMP8B, ZNF195, JUP, RABIF, CHN2, ARLN, NT5DC1, FHL3, DVL2, HOOK1, MSL3B, ZMYND15, CCDC73,
ARSD, RPL7, ZNF232, PATZ1, SPATA32, CHMP2B, MAD2L1BP, ACSL3, RPLP2, TGS1

Gene set: G111
cell line derived from brain (Klijn et al., Nat. Biotechnol., 2015)
